microRNA set: negative regulation of histone H4 acetylation
Species: Homo sapiens
Database: miEAA, miRPathDB GO Biological process mature

microRNAs (1):
hsa-miR-9-5p
